Organism: Homo sapiens
Source: DSigDB
Evidence: PubChem bioassay activity

Targets (3):
- AHR (aryl hydrocarbon receptor): AhR Potency (uM) 33.082 uM
- PPARG (peroxisome proliferator activated receptor gamma)
- NFE2L2 (NFE2 like bZIP transcription factor 2): Ratio Potency (uM) 20.0875 uM

Compound: 3,5,6-TRICHLORO-2-PYRIDINOL
